Organism: Rattus norvegicus
Source: Gene Ontology annotations
Aspect: biological process
Evidence codes: IEA electronic annotation; ISO sequence orthology; ISS sequence or structural similarity

Genes annotated directly (3):
- Astl (astacin like metalloendopeptidase): involved in, IEA; ISO
- Zp3: involved in, ISS; ISO
- Zp4: involved in, ISO

GO term: negative regulation of binding of sperm to zona pellucida
Any process that stops, prevents or reduces the frequency, rate or extent of binding of sperm to the zona pellucida.
Identifier: GO:2000360
Parent terms: is a negative regulation of cellular process; is a negative regulation of reproductive process; is a regulation of binding of sperm to zona pellucida
Regulates: negatively regulates binding of sperm to zona pellucida
